prostate gland growth
Homo sapiens, Harmonizome dataset GO Biological Process Annotations

The increase in size or mass of the prostate gland where the increase in size or mass has the specific outcome of the progression of the gland, from its formation to its mature state. (Gene Ontology, GO_0060736)

Link: http://amigo.geneontology.org/amigo/term/GO:0060736
Set type: biological process
Association: gene-biological process associations from curated gene annotations
Measurement: association by literature curation

Genes (10):
- PSAP (prosaposin)
- SHH (sonic hedgehog signaling molecule)
- CYP19A1 (cytochrome P450 family 19 subfamily A member 1)
- ESR1 (estrogen receptor 1)
- IGF1 (insulin like growth factor 1)
- UBE3A (ubiquitin protein ligase E3A)
- PLAG1 (PLAG1 zinc finger)
- PTEN (phosphatase and tensin homolog)
- PRLR (prolactin receptor)
- FGFR2 (fibroblast growth factor receptor 2)
